functional abnormality of male internal genitalia
Homo sapiens, Harmonizome dataset GWASdb SNP-Phenotype Associations

Link: http://jjwanglab.org/gwasdb/gwasdb2/gwasdb2/go_trait/HP:0000025
Set type: phenotype
Association: gene-phenotype associations by manual GWAS curation
Measurement: genetic association by data aggregation from genome-wide association and other genetic association studies

Genes (26):
- PTK2 (protein tyrosine kinase 2)
- CHSY1 (chondroitin sulfate synthase 1)
- CFB (complement factor B)
- HLA-DRA (major histocompatibility complex, class II, DR alpha)
- TDRKH (tudor and KH domain containing)
- TSBP1 (testis expressed basic protein 1)
- FAT1 (FAT atypical cadherin 1)
- NALF1 (NALCN channel auxiliary factor 1)
- BTNL2 (butyrophilin like 2)
- MOBP (myelin associated oligodendrocyte basic protein)
- SOX5 (SRY-box transcription factor 5)
- LOC100289473 (cytoskeleton associated protein 2-like pseudogene)
- PTPRD (protein tyrosine phosphatase receptor type D)
- GALNT12 (polypeptide N-acetylgalactosaminyltransferase 12)
- SLCO5A1 (solute carrier organic anion transporter family member 5A1)
- MARCO (macrophage receptor with collagenous structure)
- ESR2 (estrogen receptor 2)
- ANAPC4 (anaphase promoting complex subunit 4)
- ASTN2 (astrotactin 2)
- NOTCH4 (notch receptor 4)
- AOX2P (aldehyde oxidase 2, pseudogene)
- DNAH10 (dynein axonemal heavy chain 10)
- OR56A4 (olfactory receptor family 56 subfamily A member 4)
- PHF2P1 (PHD finger protein 2 pseudogene 1)
- LHFPL3 (LHFPL tetraspan subfamily member 3)
- TSNARE1 (t-SNARE domain containing 1)
